Gene list: cd8a
Species: Homo sapiens
Database: Harmonizome dataset GeneRIF Biological Term Annotations
Description: CD8a molecule. The CD8 antigen is a cell surface glycoprotein found on most cytotoxic T lymphocytes that mediates efficient cell-cell interactions within the immune system. The CD8 antigen acts as a coreceptor with the T-cell receptor on the T lymphocyte to recognize antigens displayed by an antigen presenting cell in the context of class I MHC molecules. The coreceptor functions as either a homodimer composed of two alpha chains or as a heterodimer composed of one alpha and one beta chain. Both alpha and beta chains share significant homology to immunoglobulin variable light chains. This gene encodes the CD8 alpha chain. Multiple transcript variants encoding different isoforms have been found for this gene. [provided by RefSeq, Nov 2011] (NCBI Entrez Gene Database, 925)
Set type: biological term
Association: gene-biological term associations from literature-supported statements describing functions of genes
Measurement: association by literature curation

Genes (3):
- CD8B (CD8 subunit beta)
- CREM (cAMP responsive element modulator)
- CD8A (CD8 subunit alpha)
